Disease: Charcot-Marie-Tooth disease
Species: Homo sapiens
Database: Rat Genome Database disease ontology annotations
Description: A neuromuscular disease that is characterized by a slowly progressive degeneration of the muscles of the foot, lower leg, hand and forearm.
Identifier: DOID:10595
Synonyms: Charcot Marie disease; Charcot Marie Tooth hereditary neuropathy; Charcot Marie Tooth muscular atrophy; Charcot Marie Tooth syndrome; CMT - Charcot-Marie-Tooth disease; hereditary areflexic dystasia
Parent terms: is a motor peripheral neuropathy; is a neuromuscular disease
Child terms with annotated genes: Charcot-Marie-Tooth disease type 1 (22); Charcot-Marie-Tooth disease type 2 (69); Charcot-Marie-Tooth disease type 3 (5); Charcot-Marie-Tooth disease type 4 (32); Charcot-Marie-Tooth disease type X (6); Charcot-Marie-Tooth disease intermediate type (19); Charcot-Marie-Tooth disease type 6 (3); autosomal dominant distal hereditary motor neuronopathy 1 (1); congenital vertical talus (13)
Evidence codes: EXP inferred from experiment; IAGP association of genotype and phenotype; IDA direct assay; IEP expression pattern; ISO sequence orthology; TAS traceable author statement

Genes annotated directly (78):
- FGD4 (FYVE, RhoGEF and PH domain containing 4): IAGP from ClinVar PMID:22734899; IAGP from ClinVar PMID:23466821; IAGP from ClinVar PMID:23550889; 3 more
- LMNA (lamin A/C): IAGP from ClinVar PMID:10587585; IAGP from ClinVar PMID:11102973; IAGP from ClinVar PMID:12057196; 11 more
- FIG4 (FIG4 phosphoinositide 5-phosphatase): EXP from CTD PMID:17572665; IAGP from ClinVar; IAGP from ClinVar PMID:16199547; 6 more
- SLC25A46 (solute carrier family 25 member 46): EXP from CTD PMID:26168012; IAGP from ClinVar PMID:28492532
- KIF5A (kinesin family member 5A): IAGP from ClinVar
- TRPV4 (transient receptor potential cation channel subfamily V member 4): EXP from CTD PMID:22187434; IAGP from ClinVar; IAGP from ClinVar PMID:10463355; 9 more
- RAB7A (RAB7A, member RAS oncogene family): IAGP from ClinVar; IAGP from ClinVar PMID:15455439; IAGP from ClinVar PMID:25741868
- NDRG1 (N-myc downstream regulated 1): IAGP from ClinVar PMID:12872253; IAGP from ClinVar PMID:25741868
- PMP22 (peripheral myelin protein 22): EXP from CTD PMID:17275665; IAGP from ClinVar; IAGP from OMIM; 44 more
- EGR2 (early growth response 2): IAGP from ClinVar; IAGP from ClinVar PMID:10371530; IAGP from ClinVar PMID:10502832; 4 more
- MME (membrane metalloendopeptidase): EXP from CTD PMID:35212467
- TNFRSF11B (TNF receptor superfamily member 11b): IEP PMID:21659498
- HINT1 (histidine triad nucleotide binding protein 1): IAGP from ClinVar PMID:22961002; IAGP from ClinVar PMID:24105373
- LAMA2 (laminin subunit alpha 2): IAGP from ClinVar PMID:25648254
- SCN11A (sodium voltage-gated channel alpha subunit 11): IAGP from ClinVar PMID:16199547; IAGP from ClinVar PMID:24776970; IAGP from ClinVar PMID:25741868; 1 more
- IFRD1 (interferon related developmental regulator 1): IAGP from ClinVar PMID:19409521
- MTMR2 (myotubularin related protein 2): IAGP from ClinVar PMID:10802647; IAGP from ClinVar PMID:11335693; IAGP from ClinVar PMID:11354824; 7 more
- DCTN1 (dynactin subunit 1): IAGP from ClinVar PMID:15326253; IAGP from ClinVar PMID:24604904; IAGP from ClinVar PMID:24627108; 1 more
- DHX9 (DExH-box helicase 9): IAGP from ClinVar PMID:25741868
- RETREG1 (reticulophagy regulator 1): IAGP from ClinVar PMID:19838196
- ARF1 (ARF GTPase 1): IAGP from ClinVar PMID:12566280; IAGP from ClinVar PMID:24078732
- HSPB8 (heat shock protein family B (small) member 8): IAGP from ClinVar; IAGP from ClinVar PMID:28492532
- YARS1 (tyrosyl-tRNA synthetase 1): IAGP from ClinVar PMID:25741868
- KARS1 (lysyl-tRNA synthetase 1): IAGP from ClinVar PMID:20920668
- INF2 (inverted formin 2): IAGP from ClinVar PMID:20023659; IAGP from ClinVar PMID:22187985; IAGP from ClinVar PMID:22961558; 4 more
- CNTNAP2 (contactin associated protein 2): IAGP from ClinVar PMID:25648254
- HOXD10 (homeobox D10): EXP from CTD PMID:15146389
- MYH14 (myosin heavy chain 14): IAGP from ClinVar PMID:25741868
- LRSAM1 (leucine rich repeat and sterile alpha motif containing 1): EXP from CTD PMID:20865121; IAGP from ClinVar; IAGP from ClinVar PMID:16199547; 5 more
- DRP2 (dystrophin related protein 2): IAGP from ClinVar PMID:28492532
- SEMA5A (semaphorin 5A): IAGP from ClinVar PMID:25648254
- SPTLC1 (serine palmitoyltransferase long chain base subunit 1): IAGP from ClinVar PMID:11242106; IAGP from ClinVar PMID:11242114; IAGP from ClinVar PMID:15037712; 4 more
- SBF1 (SET binding factor 1): IAGP from ClinVar PMID:25741868
- DNM2 (dynamin 2): IAGP from ClinVar PMID:16227997; IAGP from ClinVar PMID:18394888; IAGP from ClinVar PMID:22091729; 1 more
- MED25 (mediator complex subunit 25): IAGP from ClinVar PMID:25741868
- AARS1 (alanyl-tRNA synthetase 1): IAGP from ClinVar; IAGP from ClinVar PMID:17576681; IAGP from ClinVar PMID:20045102; 5 more
- LITAF (lipopolysaccharide induced TNF factor): IAGP from ClinVar; IAGP from ClinVar PMID:15122712; IAGP from ClinVar PMID:15776420; 4 more
- MFN2 (mitofusin 2): IAGP from ClinVar; IAGP from ClinVar PMID:12527753; IAGP from ClinVar PMID:15064763; 47 more
- SBF2 (SET binding factor 2): IAGP from ClinVar PMID:12687498; IAGP from ClinVar PMID:17576681; IAGP from ClinVar PMID:21840889; 2 more
- GNB4 (G protein subunit beta 4): IAGP from ClinVar PMID:25741868
- SLC12A6 (solute carrier family 12 member 6): IAGP from ClinVar PMID:16606917; IAGP from ClinVar PMID:20020398
- DNMT1 (DNA methyltransferase 1): IAGP from ClinVar PMID:23521649; IAGP from ClinVar PMID:24727570
- PLEKHG5 (pleckstrin homology and RhoGEF domain containing G5): IAGP from ClinVar PMID:25741868
- DYNC1H1 (dynein cytoplasmic 1 heavy chain 1): IAGP from ClinVar; IAGP from ClinVar PMID:10862709; IAGP from ClinVar PMID:17576681; 6 more
- NRG1 (neuregulin 1): treatment, IDA PMID:25150498
- NTRK1 (neurotrophic receptor tyrosine kinase 1): IAGP from ClinVar PMID:10330344; IAGP from ClinVar PMID:10982191; IAGP from ClinVar PMID:11139246; 7 more
- HSPB1 (heat shock protein family B (small) member 1): IAGP from ClinVar PMID:15122254; IAGP from ClinVar PMID:17576681; IAGP from ClinVar PMID:17623484; 9 more
- MARS1 (methionyl-tRNA synthetase 1): IAGP from ClinVar PMID:23729695; IAGP from ClinVar PMID:24103465; IAGP from ClinVar PMID:25741868
- SH3TC2 (SH3 domain and tetratricopeptide repeats 2): IAGP from ClinVar; IAGP from ClinVar PMID:14574644; IAGP from ClinVar PMID:16924012; 16 more
- GARS1 (glycyl-tRNA synthetase 1): IAGP from ClinVar; IAGP from ClinVar PMID:10732809; IAGP from ClinVar PMID:16199547; 10 more
- ARHGEF10 (Rho guanine nucleotide exchange factor 10): IAGP from ClinVar PMID:10319589; IAGP from ClinVar PMID:24627108
- KIF1B (kinesin family member 1B): IAGP from ClinVar; IAGP from ClinVar PMID:17576681; IAGP from ClinVar PMID:24033266; 3 more
- SEPTIN9 (septin 9): IAGP from ClinVar; IAGP from ClinVar PMID:25025039; IAGP from ClinVar PMID:28492532
- REEP1 (receptor accessory protein 1): IAGP from ClinVar PMID:24604904; IAGP from ClinVar PMID:25025039
- TTR (transthyretin): IAGP from ClinVar PMID:10211412; IAGP from ClinVar PMID:10453736; IAGP from ClinVar PMID:10488818; 5 more
- SETX (senataxin): IAGP from ClinVar; IAGP from ClinVar PMID:15732101; IAGP from ClinVar PMID:16717225; 1 more
- WNK1 (WNK lysine deficient protein kinase 1): IAGP from ClinVar PMID:15911806; IAGP from ClinVar PMID:16534117; IAGP from ClinVar PMID:16636245; 1 more
- MORC2 (MORC family CW-type zinc finger 2): EXP from CTD PMID:28581500; IAGP from ClinVar; IAGP from ClinVar PMID:25741868; 1 more
- HADHB (hydroxyacyl-CoA dehydrogenase trifunctional multienzyme complex subunit beta): IAGP from ClinVar PMID:24314034
- DNAJB2 (DnaJ heat shock protein family (Hsp40) member B2): IAGP from ClinVar PMID:22522442; IAGP from ClinVar PMID:25741868
- PRX (periaxin): IAGP from ClinVar; IAGP from ClinVar PMID:11133365; IAGP from ClinVar PMID:15197604; 14 more
- SORD (sorbitol dehydrogenase): EXP from CTD PMID:32367058
- PDK3 (pyruvate dehydrogenase kinase 3): IAGP from ClinVar PMID:25741868
- GDAP1 (ganglioside induced differentiation associated protein 1): IAGP from ClinVar PMID:11743580; IAGP from ClinVar PMID:12499475; IAGP from ClinVar PMID:12566285; 31 more
- SHANK3 (SH3 and multiple ankyrin repeat domains 3): IAGP from ClinVar
- MPZ (myelin protein zero): EXP from CTD; IAGP from ClinVar; IAGP from OMIM; 78 more
- IGHMBP2 (immunoglobulin mu DNA binding protein 2): IAGP from ClinVar; IAGP from ClinVar PMID:11528396; IAGP from ClinVar PMID:14506069; 5 more
- GSTT2 (glutathione S-transferase theta 2 (gene/pseudogene)): severity, IEP PMID:22189569; ISO PMID:22189569
- NTRK2 (neurotrophic receptor tyrosine kinase 2): ISO PMID:20553714
- POLG (DNA polymerase gamma, catalytic subunit): IAGP from ClinVar PMID:21880868
- HARS1 (histidyl-tRNA synthetase 1): IAGP from ClinVar PMID:25741868
- MT-ATP6 (mitochondrially encoded ATP synthase 6): IAGP from ClinVar PMID:16217706
- GAN (gigaxonin): IAGP from ClinVar PMID:24627108; IAGP from ClinVar PMID:25025039
- SPG11 (SPG11 vesicle trafficking associated, spatacsin): IAGP from ClinVar PMID:25741868
- NEFL (neurofilament light chain): IAGP from ClinVar; IAGP from ClinVar PMID:12477167; IAGP from ClinVar PMID:12566280; 5 more
- DCTN2 (dynactin subunit 2): IAGP from ClinVar
- CTDP1 (CTD phosphatase 1): IAGP from ClinVar PMID:14517542
- GJB1 (gap junction protein beta 1): IAGP from ClinVar; IAGP from ClinVar PMID:10071100; IAGP from ClinVar PMID:10093067; 117 more

Further genes annotated to more specific terms (72):
- AIFM1 (apoptosis inducing factor mitochondria associated 1)
- ARHGAP19 (Rho GTPase activating protein 19)
- ARID1A (AT-rich interaction domain 1A)
- ARX (aristaless related homeobox)
- ASPG (asparaginase)
- ASXL1 (ASXL transcriptional regulator 1)
- ATP1A1 (ATPase Na+/K+ transporting subunit alpha 1)
- ATP7A (ATPase copper transporting alpha)
- ATP8A2 (ATPase phospholipid transporting 8A2)
- BAG3 (BAG cochaperone 3)
- BICD2 (BICD cargo adaptor 2)
- BSCL2 (BSCL2 lipid droplet biogenesis associated, seipin)
- CADM3 (cell adhesion molecule 3)
- CFAP276 (cilia and flagella associated protein 276)
- CNTNAP1 (contactin associated protein 1)
- COL12A1 (collagen type XII alpha 1 chain)
- COL5A1 (collagen type V alpha 1 chain)
- COX18 (cytochrome c oxidase assembly factor COX18)
- COX6A1 (cytochrome c oxidase subunit 6A1)
- CREBBP (CREB binding lysine acetyltransferase)
- DARS2 (aspartyl-tRNA synthetase 2, mitochondrial)
- DDX3X (DEAD-box helicase 3 X-linked)
- DGAT2 (diacylglycerol O-acyltransferase 2)
- DHTKD1 (dehydrogenase E1 and transketolase domain containing 1)
- EVC (EvC ciliary complex subunit 1)
- FBLN5 (fibulin 5)
- FBN1 (fibrillin 1)
- FBXO38 (F-box protein 38)
- GBF1 (golgi brefeldin A resistant guanine nucleotide exchange factor 1)
- HK1 (hexokinase 1)
- HNRNPUL2-BSCL2 (HNRNPUL2-BSCL2 readthrough (NMD candidate))
- HSP90AA1 (heat shock protein 90 alpha family class A member 1)
- ITPR3 (inositol 1,4,5-trisphosphate receptor type 3)
- JAG1 (jagged canonical Notch ligand 1)
- JPH1 (junctophilin 1)
- KLHL40 (kelch like family member 40)
- KLHL7 (kelch like family member 7)
- LOC101448202 (uncharacterized LOC101448202)
- LOC105369149 (uncharacterized LOC105369149)
- LOC126805614
- LOC126805688
- LOC126805877
- LOC126861137
- LOC126862060
- LOC129388446
- LOC129929423
- LOC130064454
- MPV17 (mitochondrial inner membrane protein MPV17)
- MSTO1 (misato mitochondrial distribution and morphology regulator 1)
- NAGLU (N-acetyl-alpha-glucosaminidase)
- NEFH (neurofilament heavy chain)
- OBSL1 (obscurin like cytoskeletal adaptor 1)
- PBXIP1 (PBX homeobox interacting protein 1)
- PDXK (pyridoxal kinase)
- PLOD1 (procollagen-lysine,2-oxoglutarate 5-dioxygenase 1)
- PMP2 (peripheral myelin protein 2)
- PNKP (polynucleotide kinase 3'-phosphatase)
- POLR3B (RNA polymerase III subunit B)
- PPP6R2 (protein phosphatase 6 regulatory subunit 2)
- PRPS1 (phosphoribosyl pyrophosphate synthetase 1)
- RAB25 (RAB25, member RAS oncogene family)
- SBF2-AS1 (SBF2 antisense RNA 1)
- SCN10A (sodium voltage-gated channel alpha subunit 10)
- SCN9A (sodium voltage-gated channel alpha subunit 9)
- SEC61A1 (SEC61 translocon subunit alpha 1)
- SLC5A7 (solute carrier family 5 member 7)
- SURF1 (SURF1 cytochrome c oxidase assembly factor)
- TFG (trafficking from ER to golgi regulator)
- TMEM79 (transmembrane protein 79)
- TRIM2 (tripartite motif containing 2)
- USP14 (ubiquitin specific peptidase 14)
- VCP (valosin containing protein)
